# Cutaneous Mastocytosis

Organism: Homo sapiens
Source: Harmonizome dataset DisGeNET Gene-Disease Associations
Set type: disease
Association: gene-disease associations curated from genetic association studies
Measurement: genetic association by data aggregation from genome-wide association and other genetic association studies

Genes (120):
ADIPOQ, AFP, AGO2, ANPEP, ARFGEF1, ARID2, ATF2, BCL2, BMP4, BRAF, CCL28, CCL4, CCS, CD274, CD28, CD44, CDH2, CHRM3, CISH, CSF2, CUX1, CXCL12, CXCL2, CXCL6, DCDC2,
DES, DHCR24, DLD, DPP4, E2F1, EIF3H, ELOA, ELOB, ELOC, ENOSF1, ERBB2, FAM167A, FBLIM1, FN1, FOLH1, GDNF, GJA1, GNB1, GOLGA4, GOPC, GPX1, HIF1A, HTRA1, HTRA2, HTRA3,
HTRA4, ICAM1, IGF1, IL10, IL13, IL17A, IL1B, IL2, IL2RA, IL3, IL6, ILK, ISG20, ITGB2, JUN, KCNH2, KIT, KITLG, LAD1, LAMC2, LPA, MCL1, MDM2, MECP2, MMP9,
MSC, MTOR, NOG, NPM1, PDCD1, PLCL1, PPARG, PPARGC1A, PROM1, PTK2, PYCARD, RASA1, RECQL4, RPL17, RPL17-C18orf32, SKP1, SNCA, SOCS1, SOD1, SPATA2, SPDYA, SPINK1, STAT3, TACR1, TCEA1,
TFDP1, TGFB1, TGFBR1, TIMP1, TLR3, TLR4, TNF, TNFAIP6, TNFRSF8, TP53, TP53BP1, TSPO, TUBGCP2, UBIAD1, UCN3, VEGFA, WDHD1, WDR26, WNT4, ZNF689

Link: https://www.disgenet.org/browser/0/1/0/C1136033
